spermatogenic failure 99
Drosophila melanogaster, Alliance of Genome Resources disease annotations

A spermatogenic failure characterized by male infertility due to asthenoteratozoospermia with severely reduced sperm progressive motility, sperm with a thin midpiece, absence of the annulus, and disorganization of the mitochondrial sheath that has material basis in homozygous mutation in the SEPTIN4 gene (603696) on chromosome 17q22.

Identifier: DOID:0070728
Synonyms: SPGF99
Parent terms: is a autosomal recessive disease; is a spermatogenic failure
Evidence codes: IEA electronic annotation

Associated genes (1):
- Septin4 (Septin 4): implicated via orthology, IEA based on SEPTIN4 (Hsa)
